testicular disease
Rattus norvegicus, Rat Genome Database disease ontology annotations

Pathological processes of the TESTIS.

Identifier: DOID:2519
Synonyms: disorder of testis; testicular diseases; testicular disorder; testis disorder
Parent terms: is a gonadal disease; is a male reproductive system disease
Child terms with annotated genes: IGSF1 deficiency syndrome (2); leprosy (34); cryptorchidism (184); atrophy of testis (3); spermatic cord torsion (2); orchitis (12); Testis Reperfusion Injury (12); Testicular Neoplasms (209); Testicular Injury (6); ZIEGLER-HUANG SYNDROME (1)
Further genes annotated only to more specific terms: 455
Evidence codes: ISO sequence orthology

Genes annotated directly (5):
- Atp7b (ATPase copper transporting beta): ISO from CTD PMID:38761876
- Faslg (Fas ligand): ISO from CTD PMID:19429229
- Igsf1 (immunoglobulin superfamily, member 1): ISO from CTD PMID:23143598
- Ppp3ca (protein phosphatase 3 catalytic subunit alpha): ISO from CTD PMID:17785681 | treatment, ISO PMID:17785681
- Tsc22d3 (TSC22 domain family, member 3): ISO from CTD PMID:22556341
